Organism: Homo sapiens
Source: Rat Genome Database disease ontology annotations
Evidence codes: IAGP association of genotype and phenotype

Genes annotated directly (1):
- MYH14 (myosin heavy chain 14): IAGP from ClinVar; IAGP from OMIM; IAGP from ClinVar PMID:15015131; 3 more

Disease: Peripheral Neuropathy, Myopathy, Hoarseness, and Hearing Loss
Identifier: DOID:9002779
Synonyms: PERIPHERAL NEUROPATHY-MYOPATHY-HOARSENESS-HEARING LOSS SYNDROME; PNMHH
Parent terms: is a muscular disease; is a peripheral nervous system disease; is a Hearing Loss; is a Hoarseness
